# vestibulocochlear nerve structural organization

Organism: Sus scrofa
Source: Gene Ontology annotations
Aspect: biological process
Evidence codes: IEA electronic annotation

The process that contributes to the act of creating the structural organization of the vestibulocochlear nerve. This process pertains to the physical shaping of a rudimentary structure. This sensory nerve innervates the membranous labyrinth of the inner ear. The vestibular branch innervates the vestibular apparatus that senses head position changes relative to gravity. The auditory branch innervates the cochlear duct, which is connected to the three bony ossicles which transduce sound waves into fluid movement in the cochlea.

Genes annotated directly (2):
- NRP1 (neuropilin 1): involved in, IEA
- NRP2 (neuropilin 2): involved in, IEA

Identifier: GO:0021649
Synonyms: vestibulocochlear nerve structural organisation
Parent terms: is a cranial nerve structural organization; part of vestibulocochlear nerve morphogenesis
